Organism: Homo sapiens
Source: DSigDB
Evidence: ChEMBL activity

Targets (2):
- SMN1; SMN2: Potency 12589.3 nM; Potency 25118.9 nM; Potency 8912.5 nM
- CYP1A2 (cytochrome P450 family 1 subfamily A member 2): AC50 125.89 nM

Compound: thiabendazole
